# PMC3930576-pgen.1004173.s004.xls-2 CNS Up 1 CANCER Down-688 Genes

Organism: Homo sapiens
Source: Enrichr library Rummagene signatures
Set type: gene sets mined from supplementary tables of open-access papers
Resource: https://rummagene.com/

Labelled up (649):
CEP152, CPM, GIMAP5, CLK3, PRODH, SNAP23, LRRC32, S100A1, AKR1C1, TNS1, BMI1, AKR1C2, LAMB2, EMP2, PLXND1, EML3, TRIP10, ARHGEF18, IQGAP1, MIIP, CAV1, RAD54L2, CYP39A1, LRCH3, TAGLN,
MLXIP, PELI1, ZDHHC14, NAA16, S100A8, KDSR, MID1IP1, CABIN1, DNAI2, DAPK2, RGL2, LDLRAP1, SGSM2, SOX10, TFEB, MRAS, ZNF444, DDX24, ITGA5, ACACB, FRYL, TXNIP, EIF3K, ZNF451, TUBB6,
PGPEP1, CHST3, DDB2, DENND4B, CD38, BAZ2B, CPED1, CPQ, NHERF1, KIR3DL3, CXCL3, MAML1, PLCB3, HIVEP3, FTSJ3, IFITM1, MPST, TMEM176A, TFCP2L1, NDRG1, LDB3, KIFC3, PLIN2, MTMR11, SERPING1,
ERBIN, BCAT2, MACF1, MYO1C, RBL1, LIMD1, ZNF516, WNK1, KRTAP2-2, LGALS3, GFAP, DOK1, RAB20, NAALADL1, RBM38, ARHGAP45, KIR2DL2, RHBDF1, EEF1D, SLC6A12, KANK2, SLC27A3, XPC, TMPRSS5, KIR3DL2,
MT2A, PDK4, GNG5B, SMG5, TIMP1, SIRT1, ECHDC2, SIDT2, TIMP3, PDZD2, MINDY1, GNG12, PARD3, TNFRSF1A, AKR1C4, CRY1, AHCYL1, IL4R, SMG6, SERTAD3, STARD8, PIM1, MID1, FCGR2A, KIR2DS3,
ACADVL, H1-2, ZCCHC24, PTTG1IP, CXCR1, KCNN3, DDAH2, MTF1, NASP, RASSF1, VEZF1, PIGA, C4B_2, ANGPTL4, KIF13A, TGFB3, CD34, MYO9B, TLR5, SLCO4A1, PHLDB1, IER3, P3H2, TNFRSF1B, GID4,
LRIG1, HAPLN2, RASSF4, ZBTB16, MAF, RUNX3, CHERP, FAM111A, TNFRSF10D, NDE1, S100A9, MLC1, KIR2DL4, RNASE2, GAB4, DENND2B, KTN1, RREB1, ARAP3, RIN2, SDC4, DLC1, SOX5, CTDSP1, TGM2,
CTDSP2, PTDSS2, KLF2, FAM193B, CRYBG3, DRAM1, HIP1, SSH3, EPHA2, NEDD4, ROM1, ZNF652, AQP4, TIPARP, FCGR2C, RPS21, CYP27A1, FGF2, LYVE1, ZNF358, RASL12, UNC5B, GPR45, KIR3DL1, LPP,
ABCA8, BAG3, HSPA1A, CSF1R, SLC6A8, WASF2, LMOD1, NIBAN1, DRC11, S100A4, NENF, CSPG4, PDGFRB, ADORA2B, TMEM140, CXCL1, SLC9B2, AFF1, MZF1, CD163, NPFF, ENTREP1, SERPINB3, KLHL21, KLHL2,
GNRH1, LRP2, DYNLT1, PHF1, KIR2DL5B, PPFIBP2, NPAS3, WSCD1, SENP3, ANGPT2, CTDSPL, KIF1C, ZNF324B, ISYNA1, RBM6, PODNL1, RIN3, LHPP, BRPF1, FGFR1, IL10RA, RETN, ZRSR2, RBL2, GRAMD2B,
TSPAN1, IFITM3, SOCS3, GEM, IGF2BP2, LRP10, MBD3, TTC38, ACSL5, TBC1D17, LBR, LY6G5C, MXD4, FKBP5, IRF2, PRELP, SAMHD1, FZD7, FLCN, ZC3HAV1, SAFB2, BEST1, SULT1B1, CSF1, MSRB1,
SCAMP2, NCOR1, SLC44A1, CSRP1, RNPEPL1, NUP214, PNMT, LRRC1, PLEKHB1, GNA12, ID3, DNAJB2, IGFBP3, MAP3K3, CD177, SLCO3A1, CFHR2, PAX6, MYH9, LPAR1, LAT2, HOXB2, TOB2, STAG1, TIE1,
SELENBP1, KRTAP2-1, CD300A, KIR2DS1, BRD1, TNFRSF10B, GRAMD1C, ADAMTS1, CALCRL, NHLRC2, MAFF, KCNE4, CFHR1, HP1BP3, TNFRSF10C, ANP32B, NUAK2, SPACDR, NEO1, PAPSS2, FYCO1, AKR1C3, TNFRSF10A, ANG, AMT,
DHRS3, SP140, NRIP2, CDKN1A, SP140L, ARPC1B, CEBPB, SEMA4A, CACFD1, TGFBR3, ELF2, TMEM94, EMX2, CBX5, ATP1A2, TMEM43, TSPO, NFIC, MYO15B, ATP1B2, IL10RB, RBM47, LRP4, PAIP2B, GFPT2,
VPS13D, TST, SFTPB, FSTL1, CD151, DNM2, TLN1, MFNG, AKAP10, KRTAP2-4, RHBDF2, TINAGL1, LTBP2, SF3A2, LUC7L3, NOTCH1, SPN, SERPINB13, IGF1R, E2F4, ZIC1, SERPINB4, AHNAK, PTH1R, MUTYH,
ERN2, RRAS, IRF1, KLKB1, IL11RA, SIRT2, C5AR1, CMTM6, KIR2DS4, ITPKB, SUN2, HAUS4, RXRA, COL5A3, HSPB1, EFHD1, FSTL3, RESF1, TECPR2, ABHD4, TRAF3IP2, PCBP2, SEMA6A, PHACTR4, NES,
CLDN5, DNAJC1, ROBO3, HBP1, KRTAP2-3, FCGR2B, KANSL1L, RAF1, IL22RA1, EMP1, PDE4DIP, KCNJ8, SEPTIN8, PALLD, SRGN, SMTN, CHKA, REEP4, SLC35F2, MTMR10, COL16A1, MICALL2, ITPKC, ZHX3, NEDD9,
NUPR1, ABL1, CALCOCO2, ELF1, RNASE3, NFASC, TNRC6B, EPHX1, SPTAN1, FERMT2, TCF3, ZHX2, PHF21A, LPAR4, SLC26A6, SLC47A2, SASH1, ITGA10, GAB2, PURA, PGF, TBC1D2B, ARID5A, PRRG4, HSPB2,
GADD45G, SH3BP2, PLSCR4, SLC47A1, PBXIP1, ZBTB20, DMPK, DOCK6, BCL2, PABPN1, CASC3, PRKD2, NFKBIA, CERS2, YBX3, CYTH1, CP, IL33R, STARD3, IRF3, STAT5A, GDPD3, ASCL1, KIR2DL1, MSX1,
CD22, KIAA0040, TULP3, USP3, CASP7, GIMAP4, PER1, FLT1, CHI3L1, TNFRSF25, MYBPC1, FBRS, HILPDA, ZFHX2, HIF3A, PTGER1, RAI14, SERPINA3, PNISR, GNG11, N4BP1, IRF7, EMP3, KIR3DP1, PHF10,
DDIT4, MYOT, P4HA1, TNIP2, PLOD1, IFITM2, FCGBP, SGK1, RGCC, ADD3, DDX27, ABCA1, MYO10, MAN2C1, CDKN1C, PIEZO2, HIGD1B, SEMA3B, RALGDS, PLEKHG3, TAF1C, PRPF38B, SELENOP, NACC2, MED13,
FGR, SREK1, F3, KIR3DS1, SRP19, NECAP2, CEP350, FBXW4, IGLL5, BST2, EFNA1, CEMIP2, RAB31, KIR2DS2, H2AC8, MGAT1, SMC1A, GP1BA, SLC17A4, AHCTF1, TCF12, LCAT, BAHCC1, ITGA7, TRIM38,
COMMD3-BMI1, SRPK3, NINJ1, NXN, GAS1, PLA1A, ZBTB40, IST1, PTPN18, HEPH, RGS12, TNS2, KCNJ2, PXDC1, CAPN2, APOLD1, AMOTL2, OSBPL11, GNG5, NT5C2, MT1X, EPOR, PODXL, KLF15, GJA1,
CRTC3, THRA, SLC14A1, UAP1L1, KIR2DL5A, KIR2DS5, SERPINA5, FAM107A, KAT2B, IL1R1, BCL6, CRISPLD2, C4A, WBP1L, PHF2, MAP3K11, CLDN15, ZNF395, RPS6KA1, KIR2DL3, DUSP1, TMEM204, CXCL2, ZNF324, CEBPD,
STOM, BSDC1, HYDIN, CDA, DGKG, ERG, H2AC4, AGT, CHSY1, GJA4, AASS, PTPN2, STAB1, TMBIM1, MECOM, ADIPOR2, ZC3H7B, ZRSR2P1, FZD2, MKNK2, TRPS1, SCAF4, GABRE, MKNK1, PDLIM1,
IGFBP5, RAPGEF3, FNBP1, TAX1BP3, KIR2DP1, AQP1, FRMD4A, MXI1, PAK4, IGLL1, RARRES2, SLC22A5, SERTAD2, CNNM3, DOCK5, OR2H1, PIEZO1, SLC7A7, DGKD, ARHGEF10, FOXF2, CDKN2C, BCAS1, C4B

Study: PMC3930576
